# interleukin-23 signaling pathway

Organism: Rattus norvegicus
Source: Rat Genome Database Pathway Ontology annotations
Evidence codes: ISO sequence orthology

Interleukin-23, an interleukin-12 family member, is a heterodimeric, inflammatory cytokine important in T helper cell effector cytokine secretion and proliferation; it also stimulates angiogenesis.

Genes annotated directly: ISO from PID (38):
Alox12b, Ccl2, Cd3e, Cd4, Cxcl1, Cxcl3, Cxcl9, Ifng, Il12b, Il12rb1, Il17a, Il17f, Il18, Il18r1, Il18rap, Il19, Il1b, Il2, Il23a, Il23r, Il24, Il6, Itga3, Jak2, Mpo,
Nfkb1, Nfkbia, Nos2, Pik3ca, Pik3r1, Rela, Socs3, Stat1, Stat3, Stat4, Stat5a, Tnf, Tyk2

Identifier: PW:0000915
Synonyms: Il-23 signaling pathway
Parent terms: is a interleukin-12 family mediated signaling pathway
